# SPZ1 (spermatogenic leucine zipper 1)

Organism: Homo sapiens
Source: ChEA3 tissue library, circulatory
Content: genes co-expressed with the factor in samples of this tissue

Co-expressed genes (300):
PRR9, ZNF705D, OR6C65, KRTAP13-4, SIX6, CYP4F9P, HAUS8P1, OR11J2P, RP1-197J16.2, RP11-529A4.16, RP13-24G8.2, SYF2P1, VN1R104P, IGHV3-25, OR2H1, OR2W1, POU5F1P7, RP11-468N14.11, TRBV5-7, VN1R53P, SAGE2P, ATP5PBP4, CTD-2351A8.1, IGHV3-57, KRTAP5-6,
MTND4LP20, PRAMEF15, PRAMEF26, RP11-363G10.3, RP13-644M16.4, UBQLN1P1, GHC-1077H7.2, RP5-945F2.1, NOS2P4, OR4K6P, CH17-212P11.5, OR5BR1P, OR5I1, TXNL1P1, AC245015.1, CTD-3187F8.6, OR4A6P, PNPT1P2, SPATA31E2P, PPP1R26P3, DUX4L25, RP1-292L20.2, RP11-501H19.2, IGKV2D-24, TRAV41,
AC009237.13, AC009237.5, AC130464.1, AC151960.1, IGKV3D-25, NR1H5P, OR14C36, OR2U1P, OR51H2P, PDCL2P1, RP11-323C15.1, RP11-432M8.20, RP11-529A4.9, RP11-93H10.1, OR6C66P, LARP1BP3, FAM9A, SPRR3, PDX1, OR6N2, PEX12P1, DMRTC1B, DMRTC1, RP11-170L3.6, TOX3,
RP11-432M8.5, CT476828.20, CH17-224D4.1, AC079248.1, AL121578.7, PPIAL4G, RP11-814E24.1, IGKJ5, GABRA1, GABRA2, ZNF585B, IGHD, NANOGP10, RP11-361M4.1, BTBD19, KCNJ6, FGA, PIPSL, MROH7, RP11-529O20.2, PRPS1P1, AC004019.10, RP11-436M15.1, IGHJ6, GOLGA2P9,
FAM30C, TARM1, HLA-V, TRAJ45, AC144838.2, RP11-844G16.1, FAM90A10, MTND6P10, AC013439.4, CFAP65, TRIM71, TRBV7-4, RP13-347D8.7, HMGB3P20, REG3A, TNFRSF13B, RBM47, HLA-F, C9orf152, PGAM4P2, POU2AF1, DUX4L19, USP17L9P, NUPR1, CCER1,
GPRC5A, RP11-321E2.2, RP11-404K5.2, TRIM15, GRM2, CRNN, E2F4P1, HMGB1P17, SBK1, KRT26, WDR87, IGKV1-33, ADGRF2P, BORCS8, MTND1P26, RP11-633G11.1, LINGO3, MTND2P11, RP11-598D12.5, TRGJP1, AC114783.1, ADAP1, NMNAT1P3, TRAV38-1, TNRC18P3,
SALL4P2, PDP2, IGKV1D-12, HSPE1P26, RP11-249L12.1, CCDC182, AC073143.1, ACNATP, CTC-457E21.5, ELL2P4, GAGE12H, IGLV3-30, LLNLF-191E4.2, MTCO2P7, OR11Q1P, OR2AS2P, OR5T2, OR6D1P, OR7E160P, RP1-253B10.2, RP11-104D21.2, RP11-291C6.1, RP11-419C19.3, RP11-432M8.16, RP11-715G15.2,
RP13-34L8.8, RPL23AP54, SAA3P, SPRR1A, TRGV11, RPL31P54, CR2, RP11-405F3.2, ANTXRLP1, SLC12A5, CDRT15P2, IGHJ3P, RP11-647P12.2, RP11-815I9.3, BNIP3P2, IGKV6-21, MLECP1, RP11-496I2.7, UBQLN4P2, RP11-1003J3.1, MUC7, VN1R32P, TRAJ12, QTRT1P1, SAGE4P,
OR51A6P, IGLV6-57, MAGEB18, USP17L22, CYP11B1, GABRA3, IGHV3-32, ARRDC5, AC009784.4, RP11-362I1.2, SEPTIN7P2, TRIM49B, CNTNAP4, GOT2P1, CSH1, AC137527.2, MUC5B, DCANP1, IFT81, PRAMEF5, MS4A1, ZNF19, DUX4L18, IGHV3-73, NF1P5,
OR52E7P, CST2P1, RP11-395E19.4, RP11-32B5.5, REG1A, OLIG1, IGKV1OR22-5, MTCO3P41, RP11-498M14.1, GPC2, RP11-578F21.4, CFAP70, FRG2IP, C12orf42, MTCYBP11, RP5-1050K3.3, RP11-188P8.3, RP11-702C7.2, RP11-368M16.7, GOLGA6L2, AC110754.3, IGKJ4, OR4H12P, PCYT1B, IGKV2-30,
KRTAP24-1, TMEM78, LYZL6, TRBV7-7, SPRR1B, RP11-345K9.3, TRBV19, TMCO5B, REG1B, TNR, CBX1P5, CH507-254M2.5, IGHV3-53, OR8X1P, SPATA31C2, SLC22A9, ALB, TRIM53BP, CD19, REXO1L2P, PABPC1P6, CYP4A43P, KCNK6, GAD2, GOLGA2,
AC067945.3, RP11-111A24.2, SRRM4, TTBK1, FAM90A13, NDP, BANK1, RP3-428A13.1, TNRC18P2, AC005609.2, RP11-642E20.2, TRAJ39, CTNNA2, KIR2DL4, RP11-639F1.2, TRAJ19, SPATA31A5, IGHV1-24, IGKJ2, IGSF9, GTF2F2P2, OR1AA1P, RP11-793L10.1, CTD-2501O3.2, CNNM1
